Organism: Homo sapiens
Source: Harmonizome dataset GO Biological Process Annotations 2023
Set type: biological process
Association: gene-biological process associations from curated gene annotations
Measurement: association by literature curation

Genes (34):
ACD, AURKB, CCT2, CCT4, CTNNB1, DKC1, GREM1, GRHL2, HMBOX1, HSP90AA1, HSP90AB1, KLF4, MAP2K7, MAP3K4, MAPK1, MAPK15, MAPK3, MAPKAPK5, MYC, NEK2, NEK7, NVL, PARM1, PARN, PKIB,
PNKP, POT1, PRKCQ, PTGES3, TCP1, TNIP1, TNKS, WRAP53, XRCC5

Set: positive regulation of telomerase activity
Any process that activates or increases the frequency, rate or extent of telomerase activity, the catalysis of the reaction: deoxynucleoside triphosphate + DNA(n) = diphosphate + DNA(n+1). (Gene Ontology, GO_0051973)
Link: http://amigo.geneontology.org/amigo/term/GO_0051973
